Organism: Homo sapiens
Source: Harmonizome dataset GO Biological Process Annotations 2015
Set type: biological process

Genes (126):
ALDOA, ANXA7, ARAP1, ARAP3, ARHGAP15, ARHGAP35, ARHGEF18, ATP10A, BAIAP2, BAMBI, BRWD1, BRWD3, C15orf62, CCL11, CCL13, CCL2, CCL24, CCL3, CCL7, CDC42EP1, CDC42EP2, CDC42EP3, CDC42EP4, CDC42EP5, CDC42SE1,
CDC42SE2, CDC7, CFAP410, CFDP1, COCH, CORO1A, CSF1R, CSNK1A1, CSNK1A1L, CSNK1D, CSNK1G1, CSNK1G2, CSNK1G3, CYFIP1, DAPK3, DIAPH1, DLC1, DMTN, EPB41L3, EPB42, EPS8, ERMN, EZR, F2, FBLIM1,
FERMT2, FES, FGD1, FGD2, FGD3, FGD4, FGD5, FGD6, FGR, FMNL1, FMNL3, FN1, FYN, GAS2, GAS7, GNA12, GNA13, HCK, HEXB, HPN, ICAM1, IL6, ITGA7, ITGB2, KDR,
KIT, LIMD1, LST1, MKLN1, MYH10, MYH14, MYH9, MYL12A, MYL12B, MYO10, PALM, PALM2AKAP2, PALMD, PARVA, PARVB, PDPN, PHIP, PLXNB1, PLXNB2, POPDC1, PRPF40A, PTK2, PTK2B, PXN, RASA1,
RHOJ, RHOQ, RHOU, S100A13, S100B, SEMA3E, SEMA4A, SEMA4D, SEPTIN7, SH3KBP1, SHROOM3, SLC26A5, SPTA1, STRIP2, SYNE3, TAOK2, TBCCD1, TTBK1, TTBK2, VEGFA, VIL1, VRK1, VRK2, VRK3, WASF3,
WDPCP

Set: regulation of cell shape
Any process that modulates the surface configuration of a cell. (Gene Ontology, GO_0008360)
Link: http://amigo.geneontology.org/amigo/term/GO:0008360
